GO term: nuclear androgen receptor binding
Species: Bos taurus
Database: Gene Ontology annotations
Description: Binding to a nuclear androgen receptor.
Identifier: GO:0050681
Synonyms: AR binding
Parent terms: is a nuclear receptor binding
Aspect: molecular function
Evidence codes: IBA biological aspect of ancestor; IEA electronic annotation; ISS sequence or structural similarity

Genes annotated directly (3):
- PKN1 (protein kinase N1): enables, ISS
- DAXX (death domain associated protein): enables, IBA; IEA
- PRKCB (protein kinase C beta): enables, ISS; IEA

Genes annotated directly: enables, IEA (15):
FOXH1 RNF6 EP300 TRIM68 PARK7 RNF14 TCF21 TMF1 DDX5 NSD1 SMARCA4 KDM4C KDM1A TGFB1I1 SNW1
